Organism: Homo sapiens
Source: DSigDB
Evidence: PubChem bioassay activity

Targets (1):
- ALDH1A1 (aldehyde dehydrogenase 1 family member A1): Potency 7.9433 uM

Compound: 4-Methoxybenzaldehyde
